dilated cardiomyopathy 2G
Caenorhabditis elegans, Alliance of Genome Resources disease annotations

A dilated cardiomyopathy that is characterized by early-onset severe dilated cardiomyopathy that progresses rapidly to heart failure in the neonatal period without evidence of intervening hypertrophy and that has material basis in homozygous or compound heterozygous mutation in the LMOD2 gene on chromosome 7q31.

Identifier: DOID:0081163
Synonyms: CMD2G; LMOD2-RELATED CONDITION
Parent terms: is a autosomal recessive disease; is a dilated cardiomyopathy
Evidence codes: IEA electronic annotation

Associated genes (1):
- tmd-2 (Tropomodulin): implicated via orthology, IEA based on LMOD2 (Hsa)
